# ectodermal derivative

Organism: Drosophila melanogaster
Source: Alliance of Genome Resources curated wild-type expression
Further genes annotated only to more specific terms: 4655

Any anatomical entity (FBbt:10000000) that develops from some ectoderm (FBbt:00000111).

Genes expressed here (5):
- ORMDL (Orosomucoid 1-like): (embryonic stage 15, RNA in situ) PMID:12093374; (embryonic stage 17, RNA in situ) PMID:12093374; 2 more
- cold (coiled): (embryonic stage 13, RNA in situ) PMID:21423573
- foxo (forkhead box, sub-group O): (embryonic stage 14, RNA in situ) PMID:14745961; (embryonic stage 13, RNA in situ) PMID:14745961; 5 more
- Shark (SH2 ankyrin repeat kinase): (embryonic stage 12, RNA in situ) PMID:10716948; (embryonic stage 14, RNA in situ) PMID:10716948; 2 more
- Dg (Dystroglycan): (embryonic stage 13, immunohistochemistry) PMID:17215867; (embryonic stage 14, immunohistochemistry) PMID:17215867; 2 more

Identifier: FBbt:00025990
Parent terms: is a germ layer derivative
Child terms with annotated genes: larval channel glial cell (25); medial dorsal subperineurial glial cell (12); dorsal lateral subperineurial glial cell (12); ventral lateral subperineurial glial cell (13); medial ventral subperineurial glial cell (11); medial-most cell body glial cell (21); medial cell body glial cell (13); medial lateral subperineurial glial cell (2); lateral cell body glial cell (8); medial intersegmental nerve root glial cell (18); lateral intersegmental nerve root glial cell (13); segmental nerve root glial cell (7); ganglion mother cell GMC1-1a (2); ganglion mother cell GMC4-2a (7); ganglion mother cell GMC4-2b (1); dMP2 neuron (17); vMP2 neuron (11); embryonic/larval salivary gland (731); Keilin organ (7); presumptive embryonic salivary gland (398); dorsal ectoderm derivative (1554); anterior ectoderm derivative (3298); posterior ectoderm derivative (870); ventral ectoderm derivative (3686); mesectodermal derivative (330); NB5-1 lineage neuron (1); NB7-3 lineage neuron (12); MNB lineage neuron (33); NB1-1 lineage neuron (39); NB1-2 lineage neuron (1); NB2-1 lineage neuron (1); NB2-2 lineage neuron (2); NB2-4 lineage neuron (2); NB3-1 lineage neuron (20); NB3-2 lineage neuron (6); NB3-3 lineage neuron (12); NB3-5 lineage neuron (3); NB4-2 lineage neuron (35); NB5-3 lineage neuron (8); NB6-1 lineage neuron (1); NB7-1 lineage neuron (21); NB7-4 lineage neuron (5); segmentally-repeated neuroblast (129); NB5-6 lineage neuron (24); embryonic/larval tendon cell (1); embryonic peripheral glial cell 1 (4); embryonic peripheral glial cell 2 (7); embryonic peripheral glial cell 3 (6); embryonic peripheral glial cell 6 (5); embryonic peripheral glial cell 7 (7); embryonic peripheral glial cell 8 (5); embryonic peripheral glial cell 9 (3); longitudinal glial cell (42)
